Organism: Homo sapiens
Source: Harmonizome dataset HMDB Metabolites of Enzymes
Set type: metabolite
Association: protein-metabolite associations by manual literature curation
Measurement: association by literature curation

Genes (80):
ACAP1, ASAP1, ATP10A, ATP10B, ATP10D, ATP11A, ATP11B, ATP11C, ATP8A1, ATP8A2, ATP8B1, ATP8B2, ATP8B3, ATP8B4, ATP9A, CAVIN2, INPP5D, INPPL1, PIGA, PIGB, PIGC, PIGF, PIGG, PIGH, PIGL,
PIGM, PIGN, PIGO, PIGQ, PIGS, PIGT, PIGU, PIGV, PIGW, PIGX, PIGY, PIGZ, PIK3C3, PIK3CA, PIK3CB, PIK3CD, PIK3CG, PIP4P1, PIP4P2, PISD, PITPNA, PITPNB, PITPNC1, PITPNM1, PITPNM2,
PITPNM3, PLA1A, PLCB1, PLCB2, PLCB3, PLCB4, PLCD1, PLCD3, PLCD4, PLCE1, PLCG1, PLCG2, PLCH1, PLCH2, PLCXD1, PLCXD2, PLCXD3, PLCZ1, PLEKHA8, PLSCR1, PLSCR2, PLSCR3, PLSCR4, PLSCR5, PLTP,
PREX1, PTDSS1, PTDSS2, PTEN, TPTE2

Gene list: PI(20:1(11Z)/20:4(5Z,8Z,11Z,14Z))
Link: http://www.hmdb.ca/metabolites/HMDB09873
